# lipid transfer activity

Organism: Aspergillus nidulans FGSC A4
Source: Gene Ontology annotations
Aspect: molecular function
Evidence codes: IBA biological aspect of ancestor; IEA electronic annotation

Removes a lipid from a membrane or a monolayer lipid particle, transports it through the aqueous phase while protected in a hydrophobic pocket, and brings it to an acceptor membrane or lipid particle. This results in intermembrane transfer of lipids.

Genes annotated directly (3):
- mmm1 (ERMES complex subunit MMM1): contributes to, IBA
- ANIA_03147 (GLTP domain-containing protein): enables, IEA
- svf1: enables, IEA

Further genes annotated to more specific terms (15):
ANIA_00243 ANIA_00485 ANIA_02215 ANIA_03424 ANIA_03709 ANIA_04295 ANIA_04997 ANIA_05169 ANIA_05579 ANIA_06785 ANIA_06809 ANIA_06853 ANIA_10983 npc2 sfh5

Identifier: GO:0120013
Synonyms: intermembrane lipid transfer activity
Parent terms: is a transporter activity; is a lipid carrier activity
Child terms with annotated genes: phosphatidylinositol transfer activity (8); phospholipid transfer activity (5); sterol transfer activity (2); sphingolipid transfer activity (3)
